KSR2
Homo sapiens, miEAA, NPInter mature

microRNAs (8):
- hsa-miR-449a
- hsa-miR-182-3p
- hsa-miR-34a-3p
- hsa-miR-34c-3p
- hsa-miR-338-3p
- hsa-miR-449b-3p
- hsa-miR-1271-5p
- hsa-miR-96-3p
